dihydropyrimidinase activity
Xenopus laevis, Gene Ontology annotations

Catalysis of the reaction: 5,6-dihydrouracil + H2O = 3-ureidopropionate.

Identifier: GO:0004157
Parent terms: is a hydrolase activity, acting on carbon-nitrogen (but not peptide) bonds, in cyclic amides
Aspect: molecular function
Evidence codes: IEA electronic annotation

Genes annotated directly (1):
- dpys.L (dihydropyrimidinase L homeolog): enables, IEA
